Organism: Homo sapiens
Source: Enrichr library GWAS Catalog 2025
Set type: genes mapped to variants associated with a trait
Resource: https://www.ebi.ac.uk/gwas

Genes (10):
- SLC22A3 (solute carrier family 22 member 3)
- RFLNA (refilin A)
- MAP4 (microtubule associated protein 4)
- CSK (C-terminal Src kinase)
- NCR3LG1 (natural killer cell cytotoxicity receptor 3 ligand 1)
- NT5C2 (5'-nucleotidase, cytosolic II)
- TCF7L2 (transcription factor 7 like 2)
- ATXN2 (ataxin 2)
- AKAP6 (A-kinase anchoring protein 6)
- SLC39A8 (solute carrier family 39 member 8)

Gene set: BODY MASS INDEX AND SYSTOLE BP (PAIRWISE)
